Relations of Homo sapiens PLEKHA4 in curated interaction databases, through Pathway Commons (part 4 of 4)

PLEKHA4 interacts with RTRAF (BioGRID) [PMID 31091453]; RUSF1 (BioGRID) [PMID 31091453]; RUVBL1 (BioGRID) [PMID 31091453]; RUVBL2 (BioGRID) [PMID 31091453]; RWDD2B (BioGRID) [PMID 31091453]; SACM1L (BioGRID) [PMID 31091453]; SACS (BioGRID) [PMID 31091453]; SAE1 (BioGRID) [PMID 31091453]; SAFB (BioGRID) [PMID 31091453]; SAFB2 (BioGRID) [PMID 31091453]; SAMD1 (BioGRID) [PMID 31091453]; SAMHD1 (BioGRID) [PMID 31091453]; SAMM50 (BioGRID) [PMID 31091453]; SAP30 (BioGRID) [PMID 31091453]; SAR1A (BioGRID) [PMID 31091453]; SARM1 (BioGRID) [PMID 31091453]; SARS2 (BioGRID) [PMID 31091453]; SASS6 (BioGRID) [PMID 31091453]; SAV1 (BioGRID) [PMID 31091453]; SBDS (BioGRID) [PMID 31091453]; SBNO1 (BioGRID) [PMID 31091453]; SCAF11 (BioGRID) [PMID 31091453]; SCAF4 (BioGRID) [PMID 31091453]; SCAF8 (BioGRID) [PMID 31091453]; SCAMP2 (BioGRID) [PMID 31091453].
PLEKHA4 interacts with SCAMP3 (BioGRID) [PMID 31091453]; SCAP (BioGRID) [PMID 31091453]; SCAPER (BioGRID) [PMID 31091453]; SCD (BioGRID) [PMID 31091453]; SCFD1 (BioGRID) [PMID 31091453]; SCFD2 (BioGRID) [PMID 31091453]; SCIN (BioGRID) [PMID 31091453]; SCML1 (BioGRID) [PMID 31091453]; SCML2 (BioGRID) [PMID 31091453]; SCO2 (BioGRID) [PMID 31091453]; SCRIB (BioGRID) [PMID 31091453]; SCYL1 (BioGRID) [PMID 31091453]; SCYL2 (BioGRID) [PMID 31091453]; SDAD1 (BioGRID) [PMID 31091453]; SDF2L1 (BioGRID) [PMID 31091453]; SDHA (BioGRID) [PMID 31091453]; SEC13 (BioGRID) [PMID 31091453]; SEC16A (BioGRID) [PMID 31091453]; SEC22A (BioGRID) [PMID 31091453]; SEC22B (BioGRID) [PMID 31091453]; SEC23A (BioGRID) [PMID 31091453]; SEC23B (BioGRID) [PMID 31091453]; SEC23IP (BioGRID) [PMID 31091453]; SEC24A (BioGRID) [PMID 31091453]; SEC24B (BioGRID) [PMID 31091453].
PLEKHA4 interacts with SEC24C (BioGRID) [PMID 31091453]; SEC31A (BioGRID) [PMID 31091453]; SEC61A1 (BioGRID) [PMID 31091453]; SEC61A2 (BioGRID) [PMID 31091453]; SEC61B (BioGRID) [PMID 31091453]; SEC63 (BioGRID) [PMID 31091453]; SEH1L (BioGRID) [PMID 31091453]; SELENBP1 (BioGRID) [PMID 31091453]; SELENOO (BioGRID) [PMID 31091453]; SENP3 (BioGRID) [PMID 31091453]; SEPTIN2 (BioGRID) [PMID 31091453]; SEPTIN7 (BioGRID) [PMID 31091453]; SEPTIN9 (BioGRID) [PMID 31091453]; SERBP1 (BioGRID) [PMID 31091453]; SERPINB1 (BioGRID) [PMID 31091453]; SERPINB3 (BioGRID) [PMID 31091453]; SERPINH1 (BioGRID) [PMID 31091453]; SESN1 (BioGRID) [PMID 31091453]; SESN2 (BioGRID) [PMID 31091453]; SETD1A (BioGRID) [PMID 31091453]; SETDB1 (IntAct/BioGRID/HPRD) [PMID 16169070]; SF1 (BioGRID) [PMID 31091453]; SF3A1 (BioGRID) [PMID 31091453]; SF3A3 (BioGRID) [PMID 31091453]; SF3B1 (BioGRID) [PMID 31091453].
PLEKHA4 interacts with SF3B2 (BioGRID) [PMID 31091453]; SF3B3 (BioGRID) [PMID 31091453]; SF3B4 (BioGRID) [PMID 31091453]; SF3B5 (BioGRID) [PMID 31091453]; SF3B6 (BioGRID) [PMID 31091453]; SFPQ (BioGRID) [PMID 31091453]; SFXN1 (BioGRID) [PMID 31091453]; SFXN2 (BioGRID) [PMID 31091453]; SFXN4 (BioGRID) [PMID 31091453]; SGPL1 (BioGRID) [PMID 31091453]; SH3GL1 (BioGRID) [PMID 31091453]; SHANK3 (IntAct/BioGRID) [PMID 21653829]; SHC1 (BioGRID) [PMID 31091453]; SHKBP1 (BioGRID) [PMID 31091453]; SHMT1 (BioGRID) [PMID 31091453]; SHMT2 (BioGRID) [PMID 31091453]; SHTN1 (BioGRID) [PMID 31091453]; SIGMAR1 (BioGRID) [PMID 31091453]; SIN3A (BioGRID) [PMID 31091453]; SINHCAF (BioGRID) [PMID 31091453]; SIPA1L1 (BioGRID) [PMID 31091453]; SKA3 (BioGRID) [PMID 31091453]; SKIC2 (BioGRID) [PMID 31091453]; SKIC3 (BioGRID) [PMID 31091453]; SKIC8 (BioGRID) [PMID 31091453].
PLEKHA4 interacts with SKP1 (BioGRID) [PMID 31091453]; SLAIN2 (BioGRID) [PMID 31091453]; SLC12A2 (BioGRID) [PMID 31091453]; SLC16A1 (BioGRID) [PMID 31091453]; SLC16A10 (BioGRID) [PMID 31091453]; SLC16A8 (BioGRID) [PMID 31091453]; SLC19A1 (BioGRID) [PMID 31091453]; SLC1A3 (BioGRID) [PMID 31091453]; SLC1A5 (BioGRID) [PMID 31091453]; SLC25A1 (BioGRID) [PMID 31091453]; SLC25A10 (BioGRID) [PMID 31091453]; SLC25A11 (BioGRID) [PMID 31091453]; SLC25A12 (BioGRID) [PMID 31091453]; SLC25A13 (BioGRID) [PMID 31091453]; SLC25A14 (BioGRID) [PMID 31091453]; SLC25A19 (BioGRID) [PMID 31091453]; SLC25A21 (BioGRID) [PMID 31091453]; SLC25A24 (BioGRID) [PMID 31091453]; SLC25A3 (BioGRID) [PMID 31091453]; SLC25A4 (BioGRID) [PMID 31091453]; SLC25A5 (BioGRID) [PMID 31091453]; SLC25A6 (BioGRID) [PMID 31091453]; SLC27A2 (BioGRID) [PMID 31091453]; SLC27A3 (BioGRID) [PMID 31091453]; SLC27A4 (BioGRID) [PMID 31091453].
PLEKHA4 interacts with SLC2A1 (BioGRID) [PMID 31091453]; SLC30A6 (BioGRID) [PMID 31091453]; SLC30A9 (BioGRID) [PMID 31091453]; SLC33A1 (BioGRID) [PMID 31091453]; SLC35E1 (BioGRID) [PMID 31091453]; SLC35F6 (BioGRID) [PMID 31091453]; SLC37A4 (BioGRID) [PMID 31091453]; SLC38A2 (BioGRID) [PMID 31091453]; SLFN11 (BioGRID) [PMID 31091453]; SLIRP (BioGRID) [PMID 31091453]; SLK (BioGRID) [PMID 31091453]; SLMAP (BioGRID) [PMID 31091453]; SLTM (BioGRID) [PMID 31091453]; SMAD2 (BioGRID) [PMID 31091453]; SMAD3 (BioGRID) [PMID 31091453]; SMAD4 (BioGRID) [PMID 31091453]; SMAD5 (BioGRID) [PMID 31091453]; SMAP1 (BioGRID) [PMID 31091453]; SMARCA1 (BioGRID) [PMID 31091453]; SMARCA2 (BioGRID) [PMID 31091453]; SMARCA4 (BioGRID) [PMID 31091453]; SMARCA5 (BioGRID) [PMID 31091453]; SMARCAD1 (BioGRID) [PMID 31091453]; SMARCB1 (BioGRID) [PMID 31091453]; SMARCC1 (BioGRID) [PMID 31091453].
PLEKHA4 interacts with SMARCC2 (BioGRID) [PMID 31091453]; SMARCD2 (BioGRID) [PMID 31091453]; SMARCD3 (BioGRID) [PMID 31091453]; SMARCE1 (BioGRID) [PMID 31091453]; SMC1A (BioGRID) [PMID 31091453]; SMC2 (BioGRID) [PMID 31091453]; SMC3 (BioGRID) [PMID 31091453]; SMC4 (BioGRID) [PMID 31091453]; SMC5 (BioGRID) [PMID 31091453]; SMC6 (BioGRID) [PMID 31091453]; SMCHD1 (BioGRID) [PMID 31091453]; SMG5 (BioGRID) [PMID 31091453]; SMG6 (BioGRID) [PMID 31091453]; SMG7 (BioGRID) [PMID 31091453]; SMG8 (BioGRID) [PMID 31091453]; SMG9 (BioGRID) [PMID 31091453]; SMN1 (BioGRID) [PMID 31091453]; SMN2 (BioGRID) [PMID 31091453]; SMNDC1 (BioGRID) [PMID 31091453]; SMPD4 (BioGRID) [PMID 31091453]; SNAP23 (BioGRID) [PMID 31091453]; SNAP47 (BioGRID) [PMID 31091453]; SND1 (BioGRID) [PMID 31091453]; SNRK (BioGRID) [PMID 31091453]; SNRNP200 (BioGRID) [PMID 31091453].
PLEKHA4 interacts with SNRNP40 (BioGRID) [PMID 31091453]; SNRNP70 (BioGRID) [PMID 31091453]; SNRPA (BioGRID) [PMID 31091453]; SNRPA1 (BioGRID) [PMID 31091453]; SNRPB2 (BioGRID) [PMID 31091453]; SNRPC (BioGRID) [PMID 31091453]; SNRPD2 (BioGRID) [PMID 31091453]; SNRPD3 (BioGRID) [PMID 31091453]; SNRPEP2 (BioGRID) [PMID 31091453]; SNRPF (BioGRID) [PMID 31091453]; SNRPN (BioGRID) [PMID 31091453]; SNTB1 (BioGRID) [PMID 31091453]; SNTB2 (BioGRID) [PMID 31091453]; SNU13 (BioGRID) [PMID 31091453]; SNW1 (BioGRID) [PMID 31091453]; SNX1 (BioGRID) [PMID 31091453]; SNX2 (BioGRID) [PMID 31091453]; SNX6 (BioGRID) [PMID 31091453]; SNX9 (BioGRID) [PMID 31091453]; SOAT1 (BioGRID) [PMID 31091453]; SOD1 (BioGRID) [PMID 31091453]; SORD (BioGRID) [PMID 31091453]; SOWAHC (BioGRID) [PMID 31091453]; SP1 (BioGRID) [PMID 31091453]; SPAG9 (BioGRID) [PMID 31091453].
PLEKHA4 interacts with SPART (BioGRID) [PMID 31091453]; SPAST (BioGRID) [PMID 31091453]; SPC24 (BioGRID) [PMID 31091453]; SPC25 (BioGRID) [PMID 31091453]; SPG7 (BioGRID) [PMID 31091453]; SPINDOC (BioGRID) [PMID 31091453]; SPIRE1 (BioGRID) [PMID 31091453]; SPNS1 (BioGRID) [PMID 31091453]; SPOUT1 (BioGRID) [PMID 31091453]; SPRR1B (BioGRID) [PMID 31091453]; SPRR2G (BioGRID) [PMID 31091453]; SPTAN1 (BioGRID) [PMID 31091453]; SPTBN1 (BioGRID) [PMID 31091453]; SPTLC1 (BioGRID) [PMID 31091453]; SPTLC2 (BioGRID) [PMID 31091453]; SQOR (BioGRID) [PMID 31091453]; SRBD1 (BioGRID) [PMID 31091453]; SRCAP (BioGRID) [PMID 31091453]; SRM (BioGRID) [PMID 31091453]; SRP14 (BioGRID) [PMID 31091453]; SRP19 (BioGRID) [PMID 31091453]; SRP68 (BioGRID) [PMID 31091453]; SRP72 (BioGRID) [PMID 31091453]; SRP9 (BioGRID) [PMID 31091453]; SRPK1 (BioGRID) [PMID 31091453].
PLEKHA4 interacts with SRPRA (BioGRID) [PMID 31091453]; SRPRB (BioGRID) [PMID 31091453]; SRR (BioGRID) [PMID 31091453]; SRRM1 (BioGRID) [PMID 31091453]; SRRM2 (BioGRID) [PMID 31091453]; SRRT (BioGRID) [PMID 31091453]; SRSF1 (BioGRID) [PMID 31091453]; SRSF11 (BioGRID) [PMID 31091453]; SRSF3 (BioGRID) [PMID 31091453]; SRSF5 (BioGRID) [PMID 31091453]; SRSF6 (BioGRID) [PMID 31091453]; SRSF7 (BioGRID) [PMID 31091453]; SRSF8 (BioGRID) [PMID 31091453]; SSB (BioGRID) [PMID 31091453]; SSBP1 (BioGRID) [PMID 31091453]; SSR3 (BioGRID) [PMID 31091453]; SSR4 (BioGRID) [PMID 31091453]; SSRP1 (BioGRID) [PMID 31091453]; STAG1 (BioGRID) [PMID 31091453]; STAG2 (BioGRID) [PMID 31091453]; STAMBP (BioGRID) [PMID 31091453]; STAT1 (BioGRID) [PMID 31091453]; STAT2 (BioGRID) [PMID 31091453]; STAT3 (BioGRID) [PMID 31091453]; STAU1 (BioGRID) [PMID 31091453].
PLEKHA4 interacts with STEAP3 (BioGRID) [PMID 31091453]; STEEP1 (BioGRID) [PMID 31091453]; STK10 (BioGRID) [PMID 31091453]; STK24 (BioGRID) [PMID 31091453]; STK25 (BioGRID) [PMID 31091453]; STK26 (BioGRID) [PMID 31091453]; STK3 (BioGRID) [PMID 31091453]; STK33 (BioGRID) [PMID 31091453]; STK35 (BioGRID) [PMID 31091453]; STK38 (BioGRID) [PMID 31091453]; STK39 (BioGRID) [PMID 31091453]; STK4 (BioGRID) [PMID 31091453]; STMN2 (BioGRID) [PMID 31091453]; STOM (BioGRID) [PMID 31091453]; STOML2 (BioGRID) [PMID 31091453]; STRAP (BioGRID) [PMID 31091453]; STRIP1 (BioGRID) [PMID 31091453]; STRN4 (BioGRID) [PMID 31091453]; STT3A (BioGRID) [PMID 31091453]; STT3B (BioGRID) [PMID 31091453]; STUB1 (BioGRID) [PMID 31091453]; STX12 (BioGRID) [PMID 31091453]; STX18 (BioGRID) [PMID 31091453]; STX5 (BioGRID) [PMID 31091453]; STXBP2 (BioGRID) [PMID 31091453].
PLEKHA4 interacts with STXBP3 (BioGRID) [PMID 31091453]; SUCLA2 (BioGRID) [PMID 31091453]; SUCLG1 (BioGRID) [PMID 31091453]; SUGP2 (BioGRID) [PMID 31091453]; SULT1A1 (BioGRID) [PMID 31091453]; SUMO1 (BioGRID) [PMID 31091453]; SUMO3 (BioGRID) [PMID 31091453]; SUN2 (BioGRID) [PMID 31091453]; SUPT16H (BioGRID) [PMID 31091453]; SUPT5H (BioGRID) [PMID 31091453]; SUPT7L (BioGRID) [PMID 31091453]; SUZ12 (BioGRID) [PMID 31091453]; SVIL (BioGRID) [PMID 31091453]; SYK (BioGRID) [PMID 31091453]; SYMPK (BioGRID) [PMID 31091453]; SYNCRIP (BioGRID) [PMID 31091453]; TAB1 (BioGRID) [PMID 31091453]; TACO1 (BioGRID) [PMID 31091453]; TAF15 (BioGRID) [PMID 31091453]; TAF5L (BioGRID) [PMID 31091453]; TAF9 (BioGRID) [PMID 31091453]; TAGLN2 (BioGRID) [PMID 31091453]; TAMM41 (BioGRID) [PMID 31091453]; TANC1 (BioGRID) [PMID 31091453]; TAP1 (BioGRID) [PMID 31091453].
PLEKHA4 interacts with TAP2 (BioGRID) [PMID 31091453]; TARBP1 (BioGRID) [PMID 31091453]; TARDBP (BioGRID) [PMID 31091453]; TARS1 (BioGRID) [PMID 31091453]; TARS2 (BioGRID) [PMID 31091453]; TARS3 (BioGRID) [PMID 31091453]; TASOR (BioGRID) [PMID 31091453]; TBC1D10B (BioGRID) [PMID 31091453]; TBC1D15 (BioGRID) [PMID 31091453]; TBC1D23 (BioGRID) [PMID 31091453]; TBC1D4 (BioGRID) [PMID 31091453]; TBC1D5 (BioGRID) [PMID 31091453]; TBCB (BioGRID) [PMID 31091453]; TBCD (BioGRID) [PMID 31091453]; TBK1 (BioGRID) [PMID 31091453]; TBL1XR1 (BioGRID) [PMID 31091453]; TBL1Y (BioGRID) [PMID 31091453]; TBL2 (BioGRID) [PMID 31091453]; TBL3 (BioGRID) [PMID 31091453]; TBPL1 (BioGRID) [PMID 31091453]; TBPL2 (BioGRID) [PMID 31091453]; TBRG4 (BioGRID) [PMID 31091453]; TCAF1 (BioGRID) [PMID 31091453]; TCERG1 (BioGRID) [PMID 31091453]; TCP1 (BioGRID) [PMID 31091453].
PLEKHA4 interacts with TDRD3 (BioGRID) [PMID 31091453]; TECR (BioGRID) [PMID 31091453]; TELO2 (BioGRID) [PMID 31091453]; TEPSIN (BioGRID) [PMID 31091453]; TERF2 (BioGRID) [PMID 31091453]; TES (BioGRID) [PMID 31091453]; TEX10 (BioGRID) [PMID 31091453]; TEX264 (BioGRID) [PMID 31091453]; TFG (BioGRID) [PMID 31091453]; TFIP11 (BioGRID) [PMID 31091453]; TFRC (BioGRID) [PMID 31091453]; THADA (BioGRID) [PMID 31091453]; THEM6 (BioGRID) [PMID 31091453]; THOC1 (BioGRID) [PMID 31091453]; THOC2 (BioGRID) [PMID 31091453]; THOC5 (BioGRID) [PMID 31091453]; THOC6 (BioGRID) [PMID 31091453]; THRAP3 (BioGRID) [PMID 31091453]; THTPA (BioGRID) [PMID 31091453]; THUMPD1 (BioGRID) [PMID 31091453]; THUMPD3 (BioGRID) [PMID 31091453]; TIAL1 (BioGRID) [PMID 31091453]; TIMELESS (BioGRID) [PMID 31091453]; TIMM17A (BioGRID) [PMID 31091453]; TIMM17B (BioGRID) [PMID 31091453].
PLEKHA4 interacts with TIMM21 (BioGRID) [PMID 31091453]; TIMM23B (BioGRID) [PMID 31091453]; TIMM29 (BioGRID) [PMID 31091453]; TIMM44 (BioGRID) [PMID 31091453]; TIMM50 (BioGRID) [PMID 31091453]; TIMMDC1 (BioGRID) [PMID 31091453]; TIMP3 (BioGRID) [PMID 31091453]; TJP1 (BioGRID) [PMID 31091453]; TJP2 (BioGRID) [PMID 31091453]; TK1 (BioGRID) [PMID 31091453]; TKFC (BioGRID) [PMID 31091453]; TKT (BioGRID) [PMID 31091453]; TLE1 (BioGRID) [PMID 31091453]; TLN1 (BioGRID) [PMID 31091453]; TM9SF1 (BioGRID) [PMID 31091453]; TM9SF3 (BioGRID) [PMID 31091453]; TMA16 (BioGRID) [PMID 31091453]; TMED10 (BioGRID) [PMID 31091453]; TMED9 (BioGRID) [PMID 31091453]; TMEM109 (BioGRID) [PMID 31091453]; TMEM126A (BioGRID) [PMID 31091453]; TMEM165 (BioGRID) [PMID 31091453]; TMEM168 (BioGRID) [PMID 31091453]; TMEM199 (BioGRID) [PMID 31091453]; TMEM201 (BioGRID) [PMID 31091453].
PLEKHA4 interacts with TMEM214 (BioGRID) [PMID 31091453]; TMEM223 (BioGRID) [PMID 31091453]; TMEM263 (BioGRID) [PMID 31091453]; TMEM41A (BioGRID) [PMID 31091453]; TMEM43 (BioGRID) [PMID 31091453]; TMEM70 (BioGRID) [PMID 31091453]; TMOD3 (BioGRID) [PMID 31091453]; TMPO (BioGRID) [PMID 31091453]; TMPPE (BioGRID) [PMID 31091453]; TMT1A (BioGRID) [PMID 31091453]; TMT1B (BioGRID) [PMID 31091453]; TMTC3 (BioGRID) [PMID 31091453]; TMX1 (BioGRID) [PMID 31091453]; TMX2 (BioGRID) [PMID 31091453]; TMX3 (BioGRID) [PMID 31091453]; TNIK (BioGRID) [PMID 31091453]; TNPO1 (BioGRID) [PMID 31091453]; TNPO2 (BioGRID) [PMID 31091453]; TNPO3 (BioGRID) [PMID 31091453]; TOE1 (BioGRID) [PMID 31091453]; TOMM22 (BioGRID) [PMID 31091453]; TOMM40 (BioGRID) [PMID 31091453]; TONSL (BioGRID) [PMID 31091453]; TOP1 (BioGRID) [PMID 31091453]; TOP2A (BioGRID) [PMID 31091453].
PLEKHA4 interacts with TOP2B (BioGRID) [PMID 31091453]; TOP3A (BioGRID) [PMID 31091453]; TOP3B (BioGRID) [PMID 31091453]; TOPBP1 (BioGRID) [PMID 31091453]; TOR1AIP1 (BioGRID) [PMID 31091453]; TOR1AIP2 (BioGRID) [PMID 31091453]; TOX4 (BioGRID) [PMID 31091453]; TP53 (BioGRID) [PMID 31091453]; TP53BP2 (BioGRID) [PMID 31091453]; TP53RK (BioGRID) [PMID 31091453]; TPM1 (BioGRID) [PMID 31091453]; TPM2 (BioGRID) [PMID 31091453]; TPM3 (BioGRID) [PMID 31091453]; TPM4 (BioGRID) [PMID 31091453]; TPP2 (BioGRID) [PMID 31091453]; TPR (BioGRID) [PMID 31091453]; TPX2 (BioGRID) [PMID 31091453]; TRA2A (BioGRID) [PMID 31091453]; TRA2B (BioGRID) [PMID 31091453]; TRABD (BioGRID) [PMID 31091453]; TRAF2 (BioGRID) [PMID 31091453]; TRAFD1 (BioGRID) [PMID 31091453]; TRAM1 (BioGRID) [PMID 31091453]; TRAP1 (BioGRID) [PMID 31091453]; TRAPPC1 (BioGRID) [PMID 31091453].
PLEKHA4 interacts with TRAPPC10 (BioGRID) [PMID 31091453]; TRAPPC5 (BioGRID) [PMID 31091453]; TRAPPC8 (BioGRID) [PMID 31091453]; TRIM24 (BioGRID) [PMID 31091453]; TRIM25 (BioGRID) [PMID 31091453]; TRIM27 (BioGRID) [PMID 31091453]; TRIM28 (BioGRID) [PMID 31091453]; TRIM3 (BioGRID) [PMID 31091453]; TRIM32 (BioGRID) [PMID 31091453]; TRIM33 (BioGRID) [PMID 31091453]; TRIM4 (BioGRID) [PMID 31091453]; TRIM65 (BioGRID) [PMID 31091453]; TRIM9 (BioGRID) [PMID 31091453]; TRIP12 (BioGRID) [PMID 31091453]; TRIP13 (BioGRID) [PMID 31091453]; TRIP4 (BioGRID) [PMID 31091453]; TRIP6 (BioGRID) [PMID 31091453]; TRMT1 (BioGRID) [PMID 31091453]; TRMT10C (BioGRID) [PMID 31091453]; TRMT112 (BioGRID) [PMID 31091453]; TRMT1L (BioGRID) [PMID 31091453]; TRMT2A (BioGRID) [PMID 31091453]; TRMT2B (BioGRID) [PMID 31091453]; TRMT44 (BioGRID) [PMID 31091453]; TRMU (BioGRID) [PMID 31091453].
PLEKHA4 interacts with TRNT1 (BioGRID) [PMID 31091453]; TRRAP (BioGRID) [PMID 31091453]; TRUB1 (BioGRID) [PMID 31091453]; TSC2 (BioGRID) [PMID 31091453]; TSEN2 (BioGRID) [PMID 31091453]; TSEN34 (BioGRID) [PMID 31091453]; TSFM (BioGRID) [PMID 31091453]; TSG101 (BioGRID) [PMID 31091453]; TSN (BioGRID) [PMID 31091453]; TSPYL1 (BioGRID) [PMID 31091453]; TSR1 (BioGRID) [PMID 31091453]; TSR3 (BioGRID) [PMID 31091453]; TTC13 (BioGRID) [PMID 31091453]; TTC21B (BioGRID) [PMID 31091453]; TTC27 (BioGRID) [PMID 31091453]; TTC28 (BioGRID) [PMID 31091453]; TTC4 (BioGRID) [PMID 31091453]; TTC7B (BioGRID) [PMID 31091453]; TTF2 (BioGRID) [PMID 31091453]; TTI1 (BioGRID) [PMID 31091453]; TTI2 (BioGRID) [PMID 31091453]; TTK (BioGRID) [PMID 31091453]; TTLL12 (BioGRID) [PMID 31091453]; TUBA1A (BioGRID) [PMID 31091453]; TUBA1C (BioGRID) [PMID 31091453].
PLEKHA4 interacts with TUBA4A (BioGRID) [PMID 31091453]; TUBA4B (BioGRID) [PMID 31091453]; TUBA8 (BioGRID) [PMID 31091453]; TUBB (BioGRID) [PMID 31091453]; TUBB2A (BioGRID) [PMID 31091453]; TUBB2B (BioGRID) [PMID 31091453]; TUBB3 (BioGRID) [PMID 31091453]; TUBB4A (BioGRID) [PMID 31091453]; TUBB6 (BioGRID) [PMID 31091453]; TUBB7P (BioGRID) [PMID 31091453]; TUBG1 (BioGRID) [PMID 31091453]; TUBGCP2 (BioGRID) [PMID 31091453]; TUBGCP3 (BioGRID) [PMID 31091453]; TUBGCP4 (BioGRID) [PMID 31091453]; TUBGCP5 (BioGRID) [PMID 31091453]; TUBGCP6 (BioGRID) [PMID 31091453]; TUFM (BioGRID) [PMID 31091453]; TUT4 (BioGRID) [PMID 31091453]; TUT7 (BioGRID) [PMID 31091453]; TWF1 (BioGRID) [PMID 31091453]; TWF2 (BioGRID) [PMID 31091453]; TXLNA (BioGRID) [PMID 31091453]; TXN (BioGRID) [PMID 31091453]; TXNDC5 (BioGRID) [PMID 31091453]; TXNDC9 (BioGRID) [PMID 31091453].
PLEKHA4 interacts with TXNRD1 (BioGRID) [PMID 31091453]; TYW3 (BioGRID) [PMID 31091453]; U2AF1 (BioGRID) [PMID 31091453]; U2AF2 (BioGRID) [PMID 31091453]; U2SURP (BioGRID) [PMID 31091453]; UBA1 (BioGRID) [PMID 31091453]; UBA2 (BioGRID) [PMID 31091453]; UBA52 (BioGRID) [PMID 31091453]; UBAC2 (BioGRID) [PMID 31091453]; UBAP2 (BioGRID) [PMID 31091453]; UBAP2L (BioGRID) [PMID 31091453]; UBB (BioGRID) [PMID 31091453]; UBC (BioGRID) [PMID 31091453]; UBE2D3 (BioGRID) [PMID 31091453]; UBE2E1 (BioGRID) [PMID 31091453]; UBE2G2 (BioGRID) [PMID 31091453]; UBE2I (BioGRID) [PMID 31091453]; UBE2L3 (BioGRID) [PMID 31091453]; UBE2L6 (BioGRID) [PMID 31091453]; UBE2M (BioGRID) [PMID 31091453]; UBE2NL (BioGRID) [PMID 31091453]; UBE2O (BioGRID) [PMID 31091453]; UBE2S (BioGRID) [PMID 31091453]; UBE3A (BioGRID) [PMID 31091453]; UBE3D (BioGRID) [PMID 31091453].
PLEKHA4 interacts with UBE4B (BioGRID) [PMID 31091453]; UBL5 (BioGRID) [PMID 31091453]; UBR4 (BioGRID) [PMID 31091453]; UBR5 (BioGRID) [PMID 31091453]; UBR7 (BioGRID) [PMID 31091453]; UBXN1 (BioGRID) [PMID 31091453]; UCHL1 (BioGRID) [PMID 31091453]; UCK2 (BioGRID) [PMID 31091453]; UCKL1 (BioGRID) [PMID 31091453]; UFD1 (BioGRID) [PMID 31091453]; UFL1 (BioGRID) [PMID 31091453]; UGDH (BioGRID) [PMID 31091453]; UGP2 (BioGRID) [PMID 31091453]; UHRF1 (BioGRID) [PMID 31091453]; ULK3 (BioGRID) [PMID 31091453]; UMPS (BioGRID) [PMID 31091453]; UNC45A (BioGRID) [PMID 31091453]; UNK (BioGRID) [PMID 31091453]; UPF1 (BioGRID) [PMID 31091453]; UPF2 (BioGRID) [PMID 31091453]; UPF3B (BioGRID) [PMID 31091453]; UPRT (BioGRID) [PMID 31091453]; UQCC1 (BioGRID) [PMID 31091453]; UQCRC1 (BioGRID) [PMID 31091453]; UQCRC2 (BioGRID) [PMID 31091453].
PLEKHA4 interacts with UQCRFS1 (BioGRID) [PMID 31091453]; URB2 (BioGRID) [PMID 31091453]; URGCP (BioGRID) [PMID 31091453]; USE1 (BioGRID) [PMID 31091453]; USO1 (BioGRID) [PMID 31091453]; USP10 (BioGRID) [PMID 31091453]; USP11 (BioGRID) [PMID 31091453]; USP14 (BioGRID) [PMID 31091453]; USP15 (BioGRID) [PMID 31091453]; USP16 (BioGRID) [PMID 31091453]; USP19 (BioGRID) [PMID 31091453]; USP24 (BioGRID) [PMID 31091453]; USP27X (BioGRID) [PMID 31091453]; USP30 (BioGRID) [PMID 31091453]; USP34 (BioGRID) [PMID 31091453]; USP4 (BioGRID) [PMID 31091453]; USP5 (BioGRID) [PMID 31091453]; USP54 (BioGRID) [PMID 31091453]; USP7 (BioGRID) [PMID 31091453]; USP9X (BioGRID) [PMID 31091453]; USP9Y (BioGRID) [PMID 31091453]; UTP14A (BioGRID) [PMID 31091453]; UTP14C (BioGRID) [PMID 31091453]; UTP15 (BioGRID) [PMID 31091453]; UTP18 (BioGRID) [PMID 31091453].
PLEKHA4 interacts with UTP20 (BioGRID) [PMID 31091453]; UTP25 (BioGRID) [PMID 31091453]; UTP3 (BioGRID) [PMID 31091453]; UTP4 (BioGRID) [PMID 31091453]; UTP6 (BioGRID) [PMID 31091453]; UTRN (BioGRID) [PMID 31091453]; VAC14 (BioGRID) [PMID 31091453]; VAPB (BioGRID) [PMID 31091453]; VARS1 (BioGRID) [PMID 31091453]; VARS2 (BioGRID) [PMID 31091453]; VAV2 (BioGRID) [PMID 31091453]; VCP (BioGRID) [PMID 31091453]; VDAC1 (BioGRID) [PMID 31091453]; VDAC2 (BioGRID) [PMID 31091453]; VDAC3 (BioGRID) [PMID 31091453]; VIM (BioGRID) [PMID 31091453]; VIPAS39 (BioGRID) [PMID 31091453]; VIRMA (BioGRID) [PMID 31091453]; VPS13A (BioGRID) [PMID 31091453]; VPS13C (BioGRID) [PMID 31091453]; VPS13D (BioGRID) [PMID 31091453]; VPS16 (BioGRID) [PMID 31091453]; VPS18 (BioGRID) [PMID 31091453]; VPS26A (BioGRID) [PMID 31091453]; VPS26C (BioGRID) [PMID 31091453].
PLEKHA4 interacts with VPS28 (BioGRID) [PMID 31091453]; VPS33A (BioGRID) [PMID 31091453]; VPS33B (BioGRID) [PMID 31091453]; VPS35 (BioGRID) [PMID 31091453]; VPS35L (BioGRID) [PMID 31091453]; VPS36 (BioGRID) [PMID 31091453]; VPS37B (BioGRID) [PMID 31091453]; VPS37C (BioGRID) [PMID 31091453]; VPS4A (BioGRID) [PMID 31091453]; VPS4B (BioGRID) [PMID 31091453]; VPS50 (BioGRID) [PMID 31091453]; VPS51 (BioGRID) [PMID 31091453]; VPS52 (BioGRID) [PMID 31091453]; VPS53 (BioGRID) [PMID 31091453]; VRK1 (BioGRID) [PMID 31091453]; VRK2 (BioGRID) [PMID 31091453]; VRK3 (BioGRID) [PMID 31091453]; VWA8 (BioGRID) [PMID 31091453]; WAPL (BioGRID) [PMID 31091453]; WARS1 (BioGRID) [PMID 31091453]; WASHC2A (BioGRID) [PMID 31091453]; WASHC4 (BioGRID) [PMID 31091453]; WASHC5 (BioGRID) [PMID 31091453]; WDHD1 (BioGRID) [PMID 31091453]; WDR1 (BioGRID) [PMID 31091453].
PLEKHA4 interacts with WDR11 (BioGRID) [PMID 31091453]; WDR12 (BioGRID) [PMID 31091453]; WDR26 (BioGRID) [PMID 31091453]; WDR3 (BioGRID) [PMID 31091453]; WDR33 (BioGRID) [PMID 31091453]; WDR35 (BioGRID) [PMID 31091453]; WDR36 (BioGRID) [PMID 31091453]; WDR37 (BioGRID) [PMID 31091453]; WDR41 (BioGRID) [PMID 31091453]; WDR45 (BioGRID) [PMID 31091453]; WDR46 (BioGRID) [PMID 31091453]; WDR48 (BioGRID) [PMID 31091453]; WDR5 (BioGRID) [PMID 31091453]; WDR55 (BioGRID) [PMID 31091453]; WDR6 (BioGRID) [PMID 31091453]; WDR62 (BioGRID) [PMID 31091453]; WDR7 (BioGRID) [PMID 31091453]; WDR75 (BioGRID) [PMID 31091453]; WDR76 (BioGRID) [PMID 31091453]; WDR77 (BioGRID) [PMID 31091453]; WDR82 (BioGRID) [PMID 31091453]; WDR89 (BioGRID) [PMID 31091453]; WDR91 (BioGRID) [PMID 31091453]; WFS1 (BioGRID) [PMID 31091453]; WIZ (BioGRID) [PMID 31091453].
PLEKHA4 interacts with WNK1 (BioGRID) [PMID 31091453]; WRNIP1 (BioGRID) [PMID 31091453]; WTAP (BioGRID) [PMID 31091453]; WWP1 (BioGRID) [PMID 31091453]; WWP2 (BioGRID) [PMID 31091453]; XAB2 (BioGRID) [PMID 31091453]; XPO1 (BioGRID) [PMID 31091453]; XPO4 (BioGRID) [PMID 31091453]; XPO5 (BioGRID) [PMID 31091453]; XPO6 (BioGRID) [PMID 31091453]; XPO7 (BioGRID) [PMID 31091453]; XPOT (BioGRID) [PMID 31091453]; XRCC1 (BioGRID) [PMID 31091453]; XRCC3 (BioGRID) [PMID 31091453]; XRCC5 (BioGRID) [PMID 31091453]; XRCC6 (BioGRID) [PMID 31091453]; XRN1 (BioGRID) [PMID 31091453]; XRN2 (BioGRID) [PMID 31091453]; YARS1 (BioGRID) [PMID 31091453]; YARS2 (BioGRID) [PMID 31091453]; YBX1 (BioGRID) [PMID 31091453]; YBX3 (BioGRID) [PMID 31091453]; YEATS2 (BioGRID) [PMID 31091453]; YIF1B (BioGRID) [PMID 31091453]; YIPF3 (BioGRID) [PMID 31091453].
PLEKHA4 interacts with YIPF5 (BioGRID) [PMID 31091453]; YJU2 (BioGRID) [PMID 31091453]; YLPM1 (BioGRID) [PMID 31091453]; YME1L1 (BioGRID) [PMID 31091453]; YRDC (BioGRID) [PMID 31091453]; YTHDC1 (BioGRID) [PMID 31091453]; YTHDC2 (BioGRID) [PMID 31091453]; YTHDF1 (BioGRID) [PMID 31091453]; YTHDF2 (BioGRID) [PMID 31091453]; YWHAB (BioGRID) [PMID 31091453]; YWHAE (BioGRID) [PMID 31091453]; YWHAEP7 (BioGRID) [PMID 31091453]; YWHAG (BioGRID) [PMID 31091453]; YWHAH (BioGRID) [PMID 31091453]; YWHAQ (BioGRID) [PMID 31091453]; YWHAZ (BioGRID) [PMID 31091453]; YY1 (BioGRID) [PMID 31091453]; ZBTB10 (BioGRID) [PMID 31091453]; ZBTB11 (BioGRID) [PMID 31091453]; ZBTB33 (BioGRID) [PMID 31091453]; ZC3H13 (BioGRID) [PMID 31091453]; ZC3H14 (BioGRID) [PMID 31091453]; ZC3H15 (BioGRID) [PMID 31091453]; ZC3H18 (BioGRID) [PMID 31091453]; ZC3H7A (BioGRID) [PMID 31091453].
PLEKHA4 interacts with ZC3H7B (BioGRID) [PMID 31091453]; ZC3HAV1 (BioGRID) [PMID 31091453]; ZC3HC1 (BioGRID) [PMID 31091453]; ZCCHC8 (BioGRID) [PMID 31091453]; ZFC3H1 (BioGRID) [PMID 31091453]; ZFP42 (BioGRID) [PMID 31091453]; ZFP64 (BioGRID) [PMID 31091453]; ZFP91 (BioGRID) [PMID 31091453]; ZFR (BioGRID) [PMID 31091453]; ZMPSTE24 (BioGRID) [PMID 31091453]; ZMYM2 (BioGRID) [PMID 31091453]; ZMYM3 (BioGRID) [PMID 31091453]; ZMYM4 (BioGRID) [PMID 31091453]; ZNF143 (BioGRID) [PMID 31091453]; ZNF148 (BioGRID) [PMID 31091453]; ZNF24 (BioGRID) [PMID 31091453]; ZNF281 (BioGRID) [PMID 31091453]; ZNF326 (BioGRID) [PMID 31091453]; ZNF346 (BioGRID) [PMID 31091453]; ZNF362 (BioGRID) [PMID 31091453]; ZNF385A (BioGRID) [PMID 31091453]; ZNF512 (BioGRID) [PMID 31091453]; ZNF512B (BioGRID) [PMID 31091453]; ZNF574 (BioGRID) [PMID 31091453]; ZNF592 (BioGRID) [PMID 31091453].
PLEKHA4 interacts with ZNF598 (BioGRID) [PMID 31091453]; ZNF622 (BioGRID) [PMID 31091453]; ZNF629 (BioGRID) [PMID 31091453]; ZNF638 (BioGRID) [PMID 31091453]; ZNF703 (BioGRID) [PMID 31091453]; ZNF711 (BioGRID) [PMID 31091453]; ZNF740 (BioGRID) [PMID 31091453]; ZNF768 (BioGRID) [PMID 31091453]; ZNF787 (BioGRID) [PMID 31091453]; ZNF829 (BioGRID) [PMID 31091453]; ZNG1C (BioGRID) [PMID 31091453]; ZNHIT2 (BioGRID) [PMID 31091453]; ZNHIT6 (BioGRID) [PMID 31091453]; ZRANB2 (BioGRID) [PMID 31091453]; ZSCAN18 (BioGRID) [PMID 31091453]; ZW10 (BioGRID) [PMID 31091453]; ZWILCH (BioGRID) [PMID 31091453]; ZYX (BioGRID) [PMID 31091453]; ZZEF1 (BioGRID) [PMID 31091453].